Organism: Mus musculus
Source: RegNetwork

Targets (2):
- Stat3 (signal transducer and activator of transcription 3)
- Sirt1 (sirtuin 1)

Regulator: Nhlh2 (nescient helix loop helix 2)
